granulocyte colony-stimulating factor receptor binding (GO:0005130)
Mus musculus, miEAA, GO Annotations indirect mature

microRNAs (21):
- mmu-miR-344d-3p
- mmu-miR-344e-3p
- mmu-miR-369-3p
- mmu-miR-374b-5p
- mmu-miR-374c-5p
- mmu-miR-410-3p
- mmu-miR-466d-5p
- mmu-miR-466f
- mmu-miR-466f-5p
- mmu-miR-466h-5p
- mmu-miR-466i-5p
- mmu-miR-466j
- mmu-miR-466k
- mmu-miR-466l-5p
- mmu-miR-466m-5p
- mmu-miR-466n-5p
- mmu-miR-467e-5p
- mmu-miR-467h
- mmu-miR-511-3p
- mmu-miR-669m-5p
- mmu-miR-677-5p
